positive regulation of substrate-dependent cell migration, cell attachment to substrate
Bos taurus, Gene Ontology annotations

Any process that activates or increases the frequency, rate or extent of substrate-dependent cell migration, cell attachment to substrate.

Identifier: GO:1904237
Synonyms: positive regulation of substrate-bound cell migration, cell attachment to substrate; up regulation of substrate-bound cell migration, cell attachment to substrate; up regulation of substrate-dependent cell migration, cell attachment to substrate; up-regulation of substrate-bound cell migration, cell attachment to substrate; up-regulation of substrate-dependent cell migration, cell attachment to substrate; upregulation of substrate-bound cell migration, cell attachment to substrate
Parent terms: is a positive regulation of cell-substrate adhesion; is a positive regulation of cell migration; is a regulation of substrate-dependent cell migration, cell attachment to substrate
Regulates: positively regulates substrate-dependent cell migration, cell attachment to substrate
Aspect: biological process
Evidence codes: IEA electronic annotation

Genes annotated directly (1):
- FN1 (fibronectin 1): involved in, IEA
